# physostigmine

Organism: Homo sapiens
Source: DSigDB
Evidence: PubChem bioassay activity

Targets (5):
- ALDH1A1 (aldehyde dehydrogenase 1 family member A1): Potency 14.1254 uM
- NFE2L2 (NFE2 like bZIP transcription factor 2): Ratio Potency (uM) 30.6379 uM
- EHMT2 (euchromatic histone lysine methyltransferase 2): Potency 44.6684 uM
- ESR1 (estrogen receptor 1)
- GLS (glutaminase): Potency 10.0 uM
